# IDH3G

Organism: Homo sapiens
Source: miEAA, NPInter mature

microRNAs (8):
- hsa-miR-105-3p
- hsa-miR-135a-5p
- hsa-miR-147b-3p
- hsa-miR-874-3p
- hsa-miR-432-3p
- hsa-miR-139-3p
- hsa-miR-135b-3p
- hsa-miR-3194-5p
